microRNA set: TORC2 complex
Species: Homo sapiens
Database: miEAA, miRPathDB GO Cellular component mature

microRNAs (1):
hsa-miR-218-5p
